positive regulation of anterograde synaptic vesicle transport
Sus scrofa, Gene Ontology annotations

Any process that activates or increases the frequency, rate or extent of anterograde synaptic vesicle transport.

Identifier: GO:1903744
Synonyms: up regulation of anterograde synaptic vesicle transport; up-regulation of anterograde synaptic vesicle transport; upregulation of anterograde synaptic vesicle transport
Parent terms: is a positive regulation of vesicle transport along microtubule; is a positive regulation of synaptic vesicle transport; is a regulation of anterograde synaptic vesicle transport
Regulates: positively regulates anterograde synaptic vesicle transport
Aspect: biological process
Evidence codes: IBA biological aspect of ancestor

Genes annotated directly (1):
- BORCS5 (BLOC-1 related complex subunit 5): involved in, IBA
